# protein xylosyltransferase activity

Organism: Danio rerio
Source: Gene Ontology annotations
Aspect: molecular function
Evidence codes: IBA biological aspect of ancestor; IEA electronic annotation

Catalysis of the transfer of a beta-D-xylosyl residue from UDP-D-xylose to the serine hydroxyl group of an acceptor protein substrate.

Genes annotated directly (1):
- xylt2 (xylosyltransferase II): enables, IEA; IBA

Identifier: GO:0030158
Synonyms: peptide O-xylosyltransferase activity
Parent terms: is a UDP-xylosyltransferase activity; is a catalytic activity, acting on a protein
